Compound: (S)-UFR2709 HCl
Species: Homo sapiens
Database: Probes & Drugs

Targets (4):
- CHRNA4 (cholinergic receptor nicotinic alpha 4 subunit): cellular pActivity 4.28
- CHRNA7 (cholinergic receptor nicotinic alpha 7 subunit): cellular pActivity 5.02
- CHRNB2 (cholinergic receptor nicotinic beta 2 subunit): cellular pActivity 4.28
- CHRNA5 (cholinergic receptor nicotinic alpha 5 subunit): cellular pActivity 4.28
